Organism: Mus musculus
Source: Gene Ontology annotations
Aspect: biological process
Evidence codes: IBA biological aspect of ancestor; IDA direct assay; IEA electronic annotation; IGI genetic interaction; IMP mutant phenotype; ISO sequence orthology; ISS sequence or structural similarity

Genes annotated directly (72):
- Adam22 (a disintegrin and metallopeptidase domain 22): acts upstream of or within, IMP PMID:15876356
- Otog (otogelin): acts upstream of or within, IMP PMID:10655058
- Mir23a (microRNA 23a): acts upstream of or within, IDA PMID:24101522
- Ntan1 (N-terminal Asn amidase): acts upstream of or within, IMP PMID:10805755
- Bc1 (brain cytoplasmic RNA 1): acts upstream of or within, IMP PMID:15302134
- Ntsr1 (neurotensin receptor 1): acts upstream of or within, IGI with Th PMID:15353215
- Mecp2 (methyl CpG binding protein 2): acts upstream of or within, IMP PMID:11242117; IMP PMID:16467389
- Pbx3 (pre B cell leukemia homeobox 3): acts upstream of or within, IMP PMID:18155191
- Inpp5f (inositol polyphosphate-5-phosphatase F): involved in, IMP PMID:26203138
- Hoxb8 (homeobox B8): acts upstream of or within, IMP PMID:10559485
- Cln8 (CLN8 transmembrane ER and ERGIC protein): acts upstream of or within, IMP PMID:12020865
- Hoxd10 (homeobox D10): acts upstream of or within, IGI with Hoxd9 PMID:10642795
- Id2 (inhibitor of DNA binding 2): acts upstream of or within, IMP PMID:23264561
- Grin1 (glutamate receptor, ionotropic, NMDA1 (zeta 1)): acts upstream of or within, IMP PMID:10481908; IMP PMID:10818139
- Tshr (thyroid stimulating hormone receptor): acts upstream of or within, IMP PMID:11530227
- Wdr47 (WD repeat domain 47): acts upstream of or within, IMP PMID:29078390
- En1 (engrailed 1): involved in, IMP PMID:17267560
- Fgf14 (fibroblast growth factor 14): acts upstream of or within, IGI with Fgf12 PMID:17678857
- Ngf (nerve growth factor): involved in, ISO
- Chl1 (cell adhesion molecule L1-like): acts upstream of or within, IMP PMID:14659567
- Ap3b2 (adaptor-related protein complex 3, beta 2 subunit): acts upstream of or within, IMP PMID:15537701
- Fgf12 (fibroblast growth factor 12): acts upstream of or within, IGI with Fgf14 PMID:17678857
- Atp1a2 (ATPase, Na+/K+ transporting, alpha 2 polypeptide): acts upstream of or within, IMP PMID:17234593
- Foxa2 (forkhead box A2): acts upstream of or within, IMP PMID:18076286
- Hoxd9 (homeobox D9): acts upstream of or within, IGI with Hoxd10 PMID:10642795
- Arcn1 (archain 1): acts upstream of or within, IMP PMID:20502676
- Trmt1l (tRNA methyltransferase 1 like): acts upstream of or within, IMP PMID:17198746
- Cstb (cystatin B): acts upstream of or within, IMP PMID:9806543
- Atp1a3 (ATPase, Na+/K+ transporting, alpha 3 polypeptide): acts upstream of or within, IMP PMID:17234593
- Hipk2 (homeodomain interacting protein kinase 2): acts upstream of or within, IMP PMID:17159989
- Sncg (synuclein, gamma): acts upstream of or within, IGI with Snca PMID:18333965
- Oprd1 (opioid receptor, delta 1): acts upstream of or within, IMP PMID:10835636
- Htra2 (HtrA serine peptidase 2): acts upstream of or within, IMP PMID:15509788
- Lgi4 (leucine-rich repeat LGI family, member 4): acts upstream of or within, IMP PMID:1652607
- Ntf5 (neurotrophin 5): acts upstream of or within, IMP PMID:10681461
- App (amyloid beta precursor protein): acts upstream of or within, IMP PMID:10188929; IMP PMID:7758106; IMP PMID:8001115; IMP PMID:9754878
- Cxcl12 (C-X-C motif chemokine ligand 12): involved in, ISO
- Gip (gastric inhibitory polypeptide): acts upstream of or within, IDA PMID:16822587
- Grin2d (glutamate receptor, ionotropic, NMDA2D (epsilon 4)): acts upstream of or within, IMP PMID:8774946
- Shank2 (SH3 and multiple ankyrin repeat domains 2): involved in, ISO
- Tuba1a (tubulin, alpha 1A): involved in, IMP PMID:17218254
- Idua (iduronidase, alpha-L): acts upstream of or within, IMP PMID:22580166
- Ppt1 (palmitoyl-protein thioesterase 1): acts upstream of or within, IMP PMID:11717424; IMP PMID:15649713
- Atxn1 (ataxin 1): acts upstream of or within, IMP PMID:9651231
- Clcn3 (chloride channel, voltage-sensitive 3): acts upstream of or within, IMP PMID:11182090
- Kalrn (kalirin, RhoGEF kinase): acts upstream of or within, IMP PMID:23116210
- Vps13a (vacuolar protein sorting 13A): acts upstream of or within, IMP PMID:37714309
- Pafah1b1 (platelet-activating factor acetylhydrolase, isoform 1b, subunit 1): acts upstream of or within, IMP PMID:10541472 | involved in, IEA; ISO
- Sez6 (seizure related gene 6): acts upstream of or within, IGI with Sez6l PMID:16814779; IGI with Sez6l2 PMID:16814779 | involved in, IEA
- Nr4a2 (nuclear receptor subfamily 4, group A, member 2): acts upstream of or within, IMP PMID:12385813
- Tsc1 (TSC complex subunit 1): involved in, ISS; ISO
- Dmrt3 (doublesex and mab-3 related transcription factor 3): involved in, IBA
- Slitrk6 (SLIT and NTRK-like family, member 6): acts upstream of or within, IMP PMID:21298075
- Tbce (tubulin-specific chaperone E): acts upstream of or within, IMP PMID:7472523
- Eps8 (EGFR pathway substrate 8): acts upstream of or within, IMP PMID:17018287
- Gigyf2 (GRB10 interacting GYF protein 2): acts upstream of or within, IMP PMID:19744960
- Mir96 (microRNA 96): acts upstream of or within, IMP PMID:19363478
- Pum1 (pumilio RNA-binding family member 1): involved in, IMP PMID:25768905
- Btbd9 (BTB domain containing 9): acts upstream of or within, IMP PMID:22678064 | involved in, IBA; IEA
- Pmp22 (peripheral myelin protein 22): acts upstream of or within, IMP PMID:12359155; IMP PMID:25014022
- Snca (synuclein, alpha): acts upstream of or within, IGI with Sncg PMID:18333965
- Sez6l (seizure related 6 homolog like): acts upstream of or within, IGI with Sez6 PMID:16814779; IGI with Sez6l2 PMID:16814779 | involved in, IEA
- Cnp (2',3'-cyclic nucleotide 3' phosphodiesterase): acts upstream of or within, IMP PMID:12590258
- Dmbx1 (diencephalon/mesencephalon homeobox 1): acts upstream of or within, IMP PMID:17873059
- Sez6l2 (seizure related 6 homolog like 2): acts upstream of or within, IGI with Sez6 PMID:16814779; IGI with Sez6l PMID:16814779 | involved in, IEA
- Tmod1 (tropomodulin 1): acts upstream of or within, IMP PMID:20368620
- Prkn (parkin RBR E3 ubiquitin protein ligase): acts upstream of or within, IMP PMID:18346797
- Prex2 (phosphatidylinositol-3,4,5-trisphosphate-dependent Rac exchange factor 2): acts upstream of or within, IMP PMID:18334636
- Ccnd2 (cyclin D2): acts upstream of or within, IMP PMID:23714078
- Enpp1 (ectonucleotide pyrophosphatase/phosphodiesterase 1): involved in, IMP PMID:26624227
- Drd4 (dopamine receptor D4): acts upstream of or within, IMP PMID:9323127
- Park7 (Parkinson disease (autosomal recessive, early onset) 7): acts upstream of or within, IMP PMID:15721235; IMP PMID:15799973

Further genes annotated to more specific terms (43):
Abhd12, Abl2, Agtpbp1, Arrb2, Atg7, Cacna1a, Cacna1c, Cacnb4, Cend1, Chat, Chd7, Cntn2, Ctns, Dab1, Drd1, Drd2, Efnb3, Epha4, Fkrp, Fxn, Gbx1, Glra1, Glrb, Hexa, Kcnj10,
Kcnma1, Klhl1, Mapt, Ndufs4, Nlgn2, Npc1, Oxr1, Pcdh15, Rnf170, Scn1a, Scn8a, Sptbn4, Trh, Uchl1, Uchl3, Ulk4, Zic1, Zmpste24

GO term: adult locomotory behavior
Locomotory behavior in a fully developed and mature organism.
Identifier: GO:0008344
Synonyms: adult locomotory behaviour
Parent terms: is a locomotory behavior; is a adult behavior
Child terms with annotated genes: adult walking behavior (49); jump response (1)
